Organism: Homo sapiens
Source: DisGeNET, all sources
Class: Finding

Score 0.1 to 0.3 (55):
- AKT1 (AKT serine/threonine kinase 1)
- BRCA1 (BRCA1 DNA repair associated)
- BRCA2 (BRCA2 DNA repair associated)
- CASR (calcium sensing receptor)
- CD28 (CD28 molecule)
- CHN1 (chimerin 1)
- COL3A1 (collagen type III alpha 1 chain)
- CTLA4 (cytotoxic T-lymphocyte associated protein 4)
- DNASE1L3 (deoxyribonuclease 1L3)
- ERCC4 (ERCC excision repair 4, endonuclease catalytic subunit)
- FANCA (FA complementation group A)
- FANCC (FA complementation group C)
- FANCD2 (FA complementation group D2)
- FANCE (FA complementation group E)
- FANCB (FA complementation group B)
- FANCF (FA complementation group F)
- FANCG (FA complementation group G)
- MTOR (mechanistic target of rapamycin kinase)
- GNA11 (G protein subunit alpha 11)
- GNAQ (G protein subunit alpha q)
- HGD (homogentisate 1,2-dioxygenase)
- HRAS (HRas proto-oncogene, GTPase)
- KIT (KIT proto-oncogene, receptor tyrosine kinase)
- KRAS (KRas proto-oncogene, GTPase)
- LBR (lamin B receptor)
- NOTCH3 (notch receptor 3)
- NRAS (NRAS proto-oncogene, GTPase)
- PDGFRA (platelet derived growth factor receptor alpha)
- PDGFRB (platelet derived growth factor receptor beta)
- PTEN (phosphatase and tensin homolog)
- RAD51 (RAD51 recombinase)
- RAD51C (RAD51 paralog C)
- SDHA (succinate dehydrogenase complex flavoprotein subunit A)
- SDHB (succinate dehydrogenase complex iron sulfur subunit B)
- SDHC (succinate dehydrogenase complex subunit C)
- TNFRSF1B (TNF receptor superfamily member 1B)
- XRCC2 (X-ray repair cross complementing 2)
- IKBKG (inhibitor of nuclear factor kappa B kinase regulatory subunit gamma)
- MAFB (MAF bZIP transcription factor B)
- MAD2L2 (mitotic arrest deficient 2 like 2)
- GJB6 (gap junction protein beta 6)
- MAPRE2 (microtubule associated protein RP/EB family member 2)
- SPINK5 (serine peptidase inhibitor Kazal type 5)
- UBE2T (ubiquitin conjugating enzyme E2 T)
- FANCL (FA complementation group L)
- RFWD3 (ring finger and WD repeat domain 3)
- FANCI (FA complementation group I)
- FANCM (FA complementation group M)
- CARD14 (caspase recruitment domain family member 14)
- PALB2 (partner and localizer of BRCA2)
- BRIP1 (BRCA1 interacting DNA helicase 1)
- SLX4 (SLX4 structure-specific endonuclease subunit)
- COL25A1 (collagen type XXV alpha 1 chain)
- TUBB (tubulin beta class I)
- SLC6A19 (solute carrier family 6 member 19)

Disease: Irregular hyperpigmentation
UMLS: C1860236
